miR-15-5p/16-5p/195-5p/322-5p/497-5p
Mus musculus, TargetScan Mouse

Method: predicted from conserved seed matches in 3' UTRs; 8mer sites are usually the strongest, then 7mer-m8 and 7mer-A1

Predicted targets whose best site is 3comp (1):
Six6

Predicted targets whose best site is 7mer-1a (90):
- Ednra (endothelin receptor type A)
- Sall3 (spalt like transcription factor 3)
- Chd9 (chromodomain helicase DNA binding protein 9)
- Dnaja2 (DnaJ heat shock protein family (Hsp40) member A2)
- Akirin1 (akirin 1)
- Bptf (bromodomain PHD finger transcription factor)
- Acsl6 (acyl-CoA synthetase long-chain family member 6)
- Fchsd2 (FCH and double SH3 domains 2)
- Bmpr1a (bone morphogenetic protein receptor, type 1A)
- Fgf7 (fibroblast growth factor 7)
- Tmem245 (transmembrane protein 245)
- Mosmo (modulator of smoothened)
- Rgp1 (RAB6A GEF compex partner 1)
- Kif1c (kinesin family member 1C)
- Sgk3 (serum/glucocorticoid regulated kinase 3)
- Lpp (LIM domain containing preferred translocation partner in lipoma)
- Sntb2 (syntrophin, basic 2)
- Lhx1 (LIM homeobox protein 1)
- Fosl1 (fos-like antigen 1)
- Cmpk1 (cytidine/uridine monophosphate kinase 1)
- B3galt1 (UDP-Gal:betaGlcNAc beta 1,3-galactosyltransferase, polypeptide 1)
- Ppfia3 (protein tyrosine phosphatase, receptor type, f polypeptide (PTPRF), interacting protein (liprin), alpha 3)
- Sox5 (SRY (sex determining region Y)-box 5)
- Syt3 (synaptotagmin III)
- Vps37c (vacuolar protein sorting 37C)
- Kpna3 (karyopherin subunit alpha 3)
- Kank1 (KN motif and ankyrin repeat domains 1)
- Rnf41 (ring finger protein 41)
- Gan (giant axonal neuropathy)
- Pam (peptidylglycine alpha-amidating monooxygenase)
- Unc13a (unc-13 homolog A)
- Tsc22d2 (TSC22 domain family, member 2)
- Nisch (nischarin)
- Zfp697 (zinc finger protein 697)
- Usp53 (ubiquitin specific peptidase 53)
- Mex3c (mex3 RNA binding family member C)
- Ctdspl (CTD small phosphatase like)
- Hectd1 (HECT domain E3 ubiquitin protein ligase 1)
- Pdap1 (PDGFA associated protein 1)
- Slc24a3 (solute carrier family 24 (sodium/potassium/calcium exchanger), member 3)
- Fbxo33 (F-box protein 33)
- Ccnd1 (cyclin D1)
- Sowahb (sosondowah ankyrin repeat domain family member B)
- Pabir1 (PP2A A alpha (PPP2R1A) and B55A (PPP2R2A) interacting phosphatase regulator 1)
- Kctd4 (potassium channel tetramerisation domain containing 4)
- Ccnd3 (cyclin D3)
- Acvr2b (activin receptor IIB)
- Kcnq5 (potassium voltage-gated channel, subfamily Q, member 5)
- Tut1 (terminal uridylyl transferase 1, U6 snRNA-specific)
- Ccnyl1 (cyclin Y-like 1)
- Itpripl2 (inositol 1,4,5-triphosphate receptor interacting protein-like 2)
- Dnajc16 (DnaJ heat shock protein family (Hsp40) member C16)
- Hmga2 (high mobility group AT-hook 2)
- Ell2 (elongation factor for RNA polymerase II 2)
- Foxp2 (forkhead box P2)
- 2810459M11Rik (RIKEN cDNA 2810459M11 gene)
- Kcna1 (potassium voltage-gated channel, shaker-related subfamily, member 1)
- Crip3 (cysteine-rich protein 3)
- Cyp26b1 (cytochrome P450, family 26, subfamily b, polypeptide 1)
- Extl3 (exostosin-like glycosyltransferase 3)
- Zfp423 (zinc finger protein 423)
- Sec16a (SEC16 homolog A, endoplasmic reticulum export factor)
- Efnb2 (ephrin B2)
- Erlin2 (ER lipid raft associated 2)
- Pik3c2a (phosphatidylinositol-4-phosphate 3-kinase catalytic subunit type 2 alpha)
- Plagl1 (pleiomorphic adenoma gene-like 1)
- Zc3h6 (zinc finger CCCH type containing 6)
- Hspg2 (perlecan (heparan sulfate proteoglycan 2))
- Slc12a2 (solute carrier family 12, member 2)
- Fam135a (family with sequence similarity 135, member A)
- Zfp367 (zinc finger protein 367)
- Phactr2 (phosphatase and actin regulator 2)
- Anks1 (ankyrin repeat and SAM domain containing 1)
- Nkd1 (naked cuticle 1)
- Klhl2 (kelch-like 2, Mayven)
- Drc5 (dynein regulatory complex subunit 5)
- Trim36 (tripartite motif-containing 36)
- Crk (Crk proto-oncogene, adaptor protein)
- Hipk3 (homeodomain interacting protein kinase 3)
- Fry (FRY microtubule binding protein)
- Fubp1 (far upstream element (FUSE) binding protein 1)
- Eif4e (eukaryotic translation initiation factor 4E)
- Cdk8 (cyclin dependent kinase 8)
- Btf3 (basic transcription factor 3)
- Prr11 (proline rich 11)
- Fhip2b (FHF complex subunit HOOK interacting protein 2B)
- Sec24a (SEC24 homolog A, COPII coat complex component)
- Smurf2 (SMAD specific E3 ubiquitin protein ligase 2)
- Ephb2 (Eph receptor B2)
- Marchf9 (membrane associated ring-CH-type finger 9)

Predicted targets whose best site is 7mer-m8 (740):
1700066M21Rik, AA986860, Aars1, Abca12, Abcg4, Abl2, Acsbg1, Acsl1, Actr1a, Acvr2a, Adamts12, Adamts18, Adamts5, Adamtsl3, Adap1, Add2, Adgrl2, Adissp, Adrb2, Aff4, Agk, Ago1, Ago2, Ago3, Ago4,
Ahcyl2, Akap11, Akap12, Akap13, Alox12, Amer1, Ammecr1, Amotl1, Amotl2, Ank2, Ankib1, Ankrd33b, Ano3, Ap2a1, Ap2b1, App, Appbp2, Arel1, Arf3, Arfgap2, Arhgap32, Arhgap35, Arhgap5, Arhgdia, Arhgef9,
Arih1, Arl10, Arl3, Arl8b, Armcx2, Arpp21, Asph, Atf7ip2, Atg14, Atg4b, Atp13a3, Atp5mc1, Atp6v1a, Atxn1l, Atxn7l3, Atxn7l3b, Avl9, Axin2, B4galt1, Bace1, Bach2, Bag4, Bag5, Baz2a, Bcl2l2,
Bcl7a, Bcr, Bdnf, Bfar, Bhlhe41, Bicdl1, Bmp8a, Bmx, Braf, Brd4, Brms1, Btla, C1ql3, Cab39, Cacna2d4, Cacnb1, Cadm1, Camkv, Camsap1, Capns1, Card10, Carm1, Carnmt1, Cask, Caskin1,
Casz1, Cbx6, Ccdc28a, Ccdc59, Ccdc85c, Ccn4, Ccnjl, Ccnt1, Ccnt2, Ccny, Cd164, Cdc25b, Cdc27, Cdc42, Cdc42ep2, Cdca7l, Cdk1, Cdk5rap3, Cdon, Cds2, Cdv3, Cep85l, Cers1, Cert1, Cfap119,
Chac1, Chd2, Chd5, Chd6, Chic1, Chordc1, Chpt1, Ciapin1, Clasrp, Cldn2, Clock, Clspn, Cluh, Cnih2, Cnksr2, Cnn1, Cntnap1, Cobll1, Col12a1, Col24a1, Cops2, Cops7b, Cpd, Cpne1, Cramp1,
Crim1, Crkl, Crtc3, Csde1, Csf1, Csrnp1, Csrnp2, Cul2, Cx3cl1, Cyb561, Cyb561a3, Dach1, Dcaf10, Dcaf5, Dcaf8, Dcp2, Dcun1d4, Ddx19b, Ddx39a, Dedd, Dennd6a, Dgkg, Dhdds, Diaph1, Dio3,
Dll1, Dll4, Dlst, Dmtn, Dnajb2, Dolpp1, Dpp8, Dpp9, Dpy19l4, Dsel, Dtna, Dtx4, Dusp1, Dync1i1, Dynll2, Dyrk2, E2f7, Ecpas, Eda, Egln2, Eif2s1, Eif3a, Eif3c, Eif3j1, Eif4b,
Ell, Elmo2, Eme2, En2, Enah, Entpd7, Entrep2, Epha1, Erc2, Esrp2, Esrra, Esrrg, Etnk1, Etv3, Evi5, Exoc3l2, Ezh1, Fads6, Faf2, Fam120c, Fam133b, Fam161a, Fam171a1, Fam171a2, Fam193a,
Fam219b, Fam78b, Fasn, Fbln5, Fbxl20, Fbxo10, Fbxo27, Fchsd1, Fermt2, Fgf18, Fgfr1, Fhip2a, Fkbp1a, Fkbp5, Fkrp, Fndc3b, Foxred2, Fryl, Fsd1, Furin, G0s2, Gabre, Gatad2a, Gcc2, Gga2,
Gga3, Gigyf1, Gimap6, Git1, Glud1, Gm13889, Gm20431, Gm29394, Gna13, Gorasp2, Gpatch8, Gpc6, Gpn1, Gpr153, Gpr63, Gramd2b, Grid1, Grik3, Grin1, Grk5, Gse1, Gsk3b, Gskip, Gtf2a1, Hapstr1,
Has2, Hdx, Hephl1, Hgf, Higd1a, Hipk2, Hk2, Hmbox1, Hmgxb4, Hnrnpa2b1, Hnrnpu, Hoxa10, Hoxa3, Hoxa6, Hoxb4, Hoxc11, Hoxc8, Hpse2, Hs3st3b1, Hspa4l, Iars1, Igf1r, Igf2r, Il1rapl1, Insr,
Ints3, Ippk, Irf2bpl, Irs4, Isoc1, Itga10, Itga2, Jarid2, Jph1, Kalrn, Katnb1, Kbtbd2, Kcnab1, Kcnc2, Kcnn4, Kctd8, Kdr, Kif1b, Kif5a, Klc2, Klc4, Klhl18, Klhl26, Kmt2c, Kmt2d,
Kpna1, Kpna4, Kpna6, Krt80, Krtap11-1, Krtap4-27, Ky, Lamtor3, Lats1, Lats2, Lcor, Lhfpl4, Lin28b, Lipe, Litaf, Llgl1, Llgl2, Lman2l, Lrig1, Lrig2, Lrp1b, Lrp2, Lrp6, Lrrc32, Lrrc58,
Lrrfip2, Lrrn3, Lsm14b, Ltbp2, Lyst, Mamstr, Man2a1, Map2k3, Map3k3, Map3k4, Map4, Map7, Mapda, Mapk1ip1l, Mapk8, Mapk9, Mapre1, Mast2, Mbd5, Mib1, Micu1, Mink1, Mipol1, Mlf2, Mllt6,
Mlycd, Mmd, Mmp16, Mms19, Mocs1, Morc2a, Mphosph9, Mtch2, Mtfr1l, Mtif3, Mtmr12, Mtmr3, Mtmr4, Myadm, Mylk, Mylk4, Myo10, Myo1c, Myt1l, Naa15, Naa25, Nat8l, Ncbp3, Nckipsd, Ncstn,
Nedd4l, Nf2, Nfam1, Nfatc3, Nfatc4, Nfrkb, Nkx1-2, Nlgn1, Nol3, Nr2c2, Nrarp, Nrbp1, Nrp2, Nsg1, Nucks1, Nudt4, Nxf1, Odaph, Ogt, Onecut2, Osbpl7, Otogl, Otud7b, P3h2, Pacc1,
Pafah1b2, Pak5, Pappa2, Paqr3, Pax7, Pcbp4, Pcdh1, Pcdh17, Pcgf5, Pcm1, Pcmt1, Pdcd4, Pdcd6ip, Pdia6, Pdik1l, Pdk3, Pdk4, Pdpr, Peli2, Peli3, Pelp1, Pex5, Phc3, Phf13, Phf19,
Phf20, Phf21a, Phka1, Phlda3, Phlpp2, Pi4k2a, Pi4kb, Pias1, Pias2, Pid1, Piezo1, Pim1, Pla2g15, Plekha1, Plekhh1, Plpbp, Plpp3, Plppr2, Plscr4, Plxna2, Plxnc1, Pmm1, Pnisr, Pom121, Pou3f2,
Pou4f2, Ppfia2, Ppif, Ppig, Ppm1a, Ppm1e, Ppm1l, Ppp1r11, Ppp1r12b, Ppp2r5c, Ppp6c, Ppp6r3, Prkca, Prkg1, Psme3, Ptch1, Ptch2, Pthlh, Ptpn14, Ptprm, Ptprr, Pura, Purb, Pym1, Rab11fip2,
Rab11fip5, Rab34, Rab3d, Rab40b, Rab4b, Rabac1, Rad23b, Ranbp3, Rap2c, Rapgef1, Rarb, Rarg, Rasef, Rasl10b, Rasl12, Rassf2, Rassf5, Rassf8, Rbbp6, Rbm12, Rbm15, Rcor3, Reln, Relt, Retreg2,
Rftn1, Rgs8, Ric1, Ric8a, Rictor, Rimklb, Rims3, Rlim, Rnf10, Rnf111, Rnf125, Rnf217, Rnf24, Rnf43, Rock2, Ror1, Rora, Rpp14, Rps6ka3, Rs1, Rsf1, Rtl3, Rtn4rl1, Rubcn, Runx1t1,
Sall4, Samd10, Samd8, Satb2, Scn2a, Scn4b, Scoc, Scrib, Scube3, Sdf2, Seh1l, Sema3a, Sema3b, Sema5b, Septin11, Septin2, Serbp1, Serinc3, Sesn1, Setd1b, Setd3, Sgcd, Sh3bgrl2, Sh3bp5l, Sh3gl2,
Sh3pxd2a, Shcbp1, Shoc2, Siah1a, Sidt2, Sinhcaf, Sipa1l2, Slc17a2, Slc22a17, Slc22a23, Slc25a22, Slc25a35, Slc26a5, Slc35g1, Slc36a1, Slc41a2, Slc7a1, Slc7a2, Slc9a6, Slco5a1, Slitrk6, Smad2, Smad3, Smad5, Smarcc2,
Smim12, Smim13, Sms, Smyd5, Sncg, Snx11, Snx16, Snx33, Sos2, Sox6, Spen, Spry4, Spryd3, Spsb4, Sptlc1, Srsf11, Stradb, Strbp, Stx1a, Stx1b, Stxbp1, Stxbp3, Suco, Sumo3, Supt16,
Suz12, Swap70, Syde1, Syndig1, Syne1, Synrg, Sypl1, Syt4, Tab3, Taf15, Tarbp2, Tbl1xr1, Tbpl1, Tbx21, Tcta, Tead1, Tenm3, Tet3, Tfap2d, Tfcp2, Tgfbr3, Tgif2, Thada, Tmcc1, Tmed8,
Tmem121b, Tmem135, Tmem14a, Tmem150b, Tmem154, Tmem183a, Tmem255a, Tmem33, Tmem38a, Tmem87b, Tnfaip1, Tnik, Tpm2, Tpt1, Traf3, Trank1, Trip10, Trip11, Tsc1, Tspan1, Tspan5, Tspan7, Ttc14, Ttc21b, Tuba1a,
Tubgcp4, Txnl4a, Tyw2, U2surp, Ubap1, Ube2j1, Ube2q1, Ube2v1, Ube2w, Ube3a, Ubfd1, Ubr4, Unc119b, Unc80, Usp13, Usp14, Usp15, Usp19, Usp34, Usp42, Usp7, Usp9x, Vamp1, Vamp8, Vat1,
Vav2, Vbp1, Vcl, Vma21, Vps18, Vti1a, Wapl, Wdr47, Wdtc1, Wnt8a, Wsb2, Wwp1, Xpr1, Yod1, Ywhah, Ywhaq, Zbtb10, Zbtb16, Zbtb20, Zbtb43, Zbtb9, Zc3h12b, Zcchc2, Zcchc3, Zfp275,
Zfp300, Zfp326, Zfp46, Zfp532, Zfp592, Zfp609, Zfp654, Zfp687, Zfp882, Zfyve27, Zhx1, Zkscan1, Zmym4, Zrsr2, Zswim3

Predicted targets whose best site is 8mer (340):
Sema6d, Ddx3y, Parvb, Rapgef2, Wasl, Ccnd2, Acsl4, Pskh1, Btg2, Arcn1, Pnpla6, Usp31, Ube4b, Zfhx3, Tbp, Omg, Akt3, Wnt4, Dock1, Mob3b, Ppp2r1b, Vstm2a, Srpk1, Cdk12, Eya1,
Nav1, Ccdc85b, Sema3d, Sgk1, Map3k2, Map2k1, Fosl2, Rubcnl, Dyrk1b, Kif21a, Cdca4, Gna12, Adamts3, Dync1li2, Dlk2, Akap17b, Acox1, Sel1l3, Rorb, Cbx5, Gnai3, Tmc7, Mknk1, Cpeb3, Nlrx1,
Nbeal1, Mfn2, Spred1, Ptpn3, Stox2, Hif1a, Myb, Syde2, Dixdc1, Zbtb39, Rreb1, Zfhx4, Dennd1b, Kmt2a, Selenoi, Med26, Rad51d, Ptpn4, Sdhaf4, Btaf1, Smurf1, Mrm3, Bcl2, Nufip2, Styx-ps,
Cox6b2, Rsbn1, Arhgap20, Irak2, E2f3, Csn1s2a, Tle4, Aatk, Pip4p2, Trim35, Nos1ap, Cdc25a, Rfx5, Slc6a11, Adgrl1, Crebl2, Ak4, Sik1, Pkib, Plxna4, Epb41l4b, Plcxd2, Borcs6, Znrf2, Ccdc6,
Kcnk10, Tlk1, Ash1l, Cacnb2, Armh4, Cdk17, Rab10, Uhmk1, Mapk8ip2, Wnt3a, Elac1, Ubr3, Arl2, Spag7, Zfp449, Bicd1, Lin52, Trim2, Socs6, Lims1, Actr2, Cbfa2t3, Mob4, Mnt, Spopl,
Luzp1, Zbtb34, Ankrd13b, Dlgap2, Nxph1, Rnf181, Nek10, Pdzd8, Elmod1, Zfp91, Olfm3, Calcr, Sptbn2, Rnf144b, Fnbp1l, Ythdc1, Rspo3, Snupn, Cc2d1b, Atxn7l2, Zbtb46, Nos1, Zmym2, Kcnj2, Tfap2a,
Prrc2c, Islr, Pip4p1, Lurap1l, Cacna2d1, Fam91a1, Pisd, Gins2, Tram1, Wee1, Prkar2a, Smad7, Nectin1, Bcl9l, Vegfa, Zbtb44, Golga1, Snrk, Ghr, Slc4a7, Cnnm2, Lonrf3, Tmem167, Mybl1, Glp1r,
Cacna1e, Capn6, Slc2a3, Trabd2b, Zfp362, Trim68, Gm57857, Ret, Raf1, Ppm1d, Cdc37l1, Nup50, Kctd1, Prdm11, Hmga1, Hectd4, Gpr174, Tmem178b, Lsm11, Tenm2, Sfpq, Tll1, Wbp11, Rbms1, Ficd,
Ube2e3, Trpv5, Sil1, Cfap45, Agps, Zhx3, Chek1, Gm20671, Phip, Chrna10, N4bp1, Dctn5, Sftpb, Pou2f1, Gucy2e, Pwwp2b, Prr16, Rbm6, Dcp1a, Slc39a10, Htr4, Asf1b, Atp7a, Rfx3, Tor1aip2,
Atf6, Slc25a37, Kcnh7, Vps33b, Mrpl3, Srpra, Sall1, Nynrin, Cpeb2, Dennd10, Vwc2l, Lhx3, Wnt7a, Mief1, Kdsr, Kl, Wnk3, Sobp, Plekha5, Ccne1, Mical3, Prdm4, 1700030J22Rik, Atp1b4, Srprb,
Fgf9, Capza2, Colq, Mrps25, Prpf38a, Apln, Ubxn10, Hnrnpa1, Crebrf, Zfp622, Rimoc1, Fbxo21, Srek1, Slc4a4, Clcn5, Aqp11, Plpp1, Sowahc, Tnrc6b, Stk33, Desi1, Caprin1, Pappa, Nrn1, Ubn2,
Il10ra, Rab9b, Garem1, Nebl, Btrc, Rab30, Usp25, Lhx4, Trpm3, Cbx4, Casr, Rad51, Slc20a2, Pcdha10, Pex13, Cd28, Wap, Ihh, Zfp106, Atxn2, Mgat4a, Speg, Wipi2, Bcap29, Slc13a3,
Dcaf7, Rasgef1b, Rnf138, Rad9a, Cacul1, Tspyl2, Polr3f, Plag1, Helz, Pcdh9, Il7r, Lnpep, Styx, Usp12, Pafah1b1, Ipo7, Pik3r1, Nup210, Ptprd, Nol4l, Ski, Gm20499, Fam81a, Cdk5r1, Reck,
Gm20425, Epha7, Cnot6l, Kif5c, Otud4, Kif23, Cldn12, Pth, Zer1, Slit2, 1700025G04Rik, Fbxw7, Cd2ap, Akap7, Xpo7
